Organism: Mus musculus
Source: CellMarker 2.0
Tissue: Kidney
Condition: normal

Marker genes (3):
- Slc26a4 (solute carrier family 26, member 4): experiment (PMID 30826016)
- Insrr (insulin receptor-related receptor): experiment (PMID 30826016)
- Ap1s3 (adaptor-related protein complex AP-1, sigma 3): experiment (PMID 30826016)

Cell type: Intercalated B cell, Kidney
Cell Ontology: CL:0002201
Papers: Representation and relative abundance of cell-type selective markers in whole-kidney RNA-Seq data. Kidney international 2019 (PMID 30826016)
